# TG(20:2n6/15:0/22:2(13Z,16Z))

Organism: Homo sapiens
Source: Harmonizome dataset HMDB Metabolites of Enzymes
Set type: metabolite
Association: protein-metabolite associations by manual literature curation
Measurement: association by literature curation

Genes (34):
- APOA1 (apolipoprotein A1)
- APOA4 (apolipoprotein A4)
- APOA5 (apolipoprotein A5)
- APOB (apolipoprotein B)
- APOC3 (apolipoprotein C3)
- APOE (apolipoprotein E)
- CD36 (CD36 molecule (CD36 blood group))
- CEL (carboxyl ester lipase)
- CES1 (carboxylesterase 1)
- CETP (cholesteryl ester transfer protein)
- CPT1A (carnitine palmitoyltransferase 1A)
- CPT1B (carnitine palmitoyltransferase 1B)
- CPT2 (carnitine palmitoyltransferase 2)
- DGAT1 (diacylglycerol O-acyltransferase 1)
- DGAT2 (diacylglycerol O-acyltransferase 2)
- LIPA (lipase A, lysosomal acid type)
- LIPC (lipase C, hepatic type)
- LIPE (lipase E, hormone sensitive type)
- LIPF (lipase F, gastric type)
- LIPG (lipase G, endothelial type)
- LPL (lipoprotein lipase)
- MGLL (monoglyceride lipase)
- MOGAT1 (monoacylglycerol O-acyltransferase 1)
- MOGAT2 (monoacylglycerol O-acyltransferase 2)
- MOGAT3 (monoacylglycerol O-acyltransferase 3)
- MTTP (microsomal triglyceride transfer protein)
- P4HB (prolyl 4-hydroxylase subunit beta)
- PLB1 (phospholipase B1)
- PNLIP (pancreatic lipase)
- PNLIPRP1 (pancreatic lipase related protein 1)
- PNLIPRP2 (pancreatic lipase related protein 2 (gene/pseudogene))
- PNPLA3 (patatin like domain 3, 1-acylglycerol-3-phosphate O-acyltransferase)
- PNPLA4 (patatin like domain 4, phospholipase and triacylglycerol lipase)
- SLC27A1 (solute carrier family 27 member 1)

Link: http://www.hmdb.ca/metabolites/HMDB53280
